GO term: positive regulation of glycoprotein metabolic process
Species: Mus musculus
Database: Gene Ontology annotations
Description: Any process that activates or increases the frequency, rate or extent of glycoprotein metabolic process.
Identifier: GO:1903020
Synonyms: positive regulation of glycoprotein metabolism; up regulation of glycoprotein metabolic process; up regulation of glycoprotein metabolism; up-regulation of glycoprotein metabolic process; up-regulation of glycoprotein metabolism; upregulation of glycoprotein metabolic process
Parent terms: is a positive regulation of protein metabolic process; is a regulation of glycoprotein metabolic process
Regulates: positively regulates glycoprotein metabolic process
Child terms with annotated genes: positive regulation of glycoprotein biosynthetic process (22)
Aspect: biological process
Evidence codes: IEA electronic annotation; ISO sequence orthology

Genes annotated directly (2):
- Rab1a (RAB1A, member RAS oncogene family): involved in, IEA; ISO
- Rab1b (RAB1B, member RAS oncogene family): involved in, IEA

Further genes annotated to more specific terms (22):
Soat1, Ep300, Il33, Abca2, Ramp1, Ccl19, Ccl21a, Tcf7l2, Insr, Pomt2, Pawr, Pxylp1, Pomt1, Plcb1, Mustn1, Ctnnb1, Chp1, Il15, Slc2a10, Ncstn, Igf1, Reck
